# CUCUCUG

Organism: Arabidopsis thaliana
Source: miEAA, miRBase Seed family mature

microRNAs (1):
ath-miR859
